NCI-H2126
Homo sapiens, Harmonizome dataset Klijn et al., Nat. Biotechnol., 2015 Cell Line Gene Mutation Profiles

Set type: cell line
Association: gene-cell line associations by mutation of gene in cell line
Measurement: single nucleotide polymorphism by microarray

Genes (244):
ABCA7 ABLIM3 ACACA AFG1L AGAP3 AGFG1 AKR1B10 ALDOA ALPG ANKRD54 ANO6 ARHGEF5 ARID2 ASPHD1 ASPM ATP11A ATP6V1B1 ATR ATRIP ATXN7L1 BABAM2 BMP6 BNC1 C2CD2 CAMK2G
CARD10 CARD14 CASC3 CCDC150 CCDC183 CD53 CEP192 CGNL1 CIRSR CIT COL15A1 COL1A1 COMMD4 COPB2 COX16 CROCC CYP26B1 DCAF4L2 DCPS DENND5B DET1 DLG1 DMD DNAH11 DOCK9
DPP8 DUSP2 DVL3 EGR3 EIF2A EIF4ENIF1 EPHB6 EPSTI1 ESYT2 EVC2 EVL EZR FAM111B FAM221A FASN FASTKD2 FBXL12 FBXO17 FBXW8 FLJ22184 FMNL3 FOXP4 FYN GATA2 GLI4
GMPPA GON4L GXYLT1 HERC2 HES1 HEXIM2 HNRNPUL1 HNRNPUL2 ICE1 IFT172 INO80E INPP1 INTS6 IRF4 ITGBL1 JAK2 KANK1 KANK4 KATNIP KCNK1 KEAP1 KIAA0040 KIDINS220 KIF13B KIF16B
KIF21A KLK10 KREMEN1 KRIT1 KRT73 KRT75 KRT79 KRT84 LAT LATS2 LCMT2 LCP1 LNX2 LRP1 LRP5 LYST MAB21L4 MAPK14 MCM3AP MED13L MEF2A MFSD8 MICAL2 MIER3 MMP15
MTMR6 MUC16 MUC5B MYCBP2 MYO1E NALCN NAP1L2 NCAPD3 NHEJ1 NID2 NKX1-2 NOL11 NOL8 NT5C3B NT5DC2 NUP54 OAS3 OSBPL5 PALM2AKAP2 PAM PARP8 PBX3 PCNX3 PER1 PFKP
PIGL PIP4K2C PLBD2 PLK2 PLOD2 PLXNB2 PLXNB3 PODXL PPIE PRDX2 PRKD2 PTPN9 PTPRG RAB11FIP5 RAP1GAP2 RAP2B RASA2 RASA3 RASEF RAVER1 RBM14-RBM4 RBM15B RBM28 RBM39 RBM4
RGS14 RIN3 ROBO1 ROGDI RTL10 RUSC2 RUVBL1 SACK1B SEMA4B SERPINB3 SETX SF3A1 SH3PXD2A SH3RF2 SH3TC1 SKA3 SLC36A1 SLC39A6 SLC66A2 SMARCA4 SMC2 SMPDL3A SMTN SORBS1 SPMIP4
SRSF7 ST6GALNAC2 ST6GALNAC4 STK11 SYCP2 TADA2B TAF1A TBL3 TCHH TMEM131 TMEM270 TMTC4 TNXB TP53 TP53INP1 TPR TRIM17 TRIM37 TSPAN12 TTC31 TTN TWNK TXLNG UBR1 UNC5B
USF3 USP31 USP37 VARS1 VPS50 WDR74 WDR83 WHRN WNK1 ZAP70 ZBTB10 ZBTB37 ZC3H13 ZFP91 ZNF274 ZNF365 ZNF414 ZRANB2 ZZZ3
